# L-ornithine biosynthetic process

Organism: Mus musculus
Source: Gene Ontology annotations
Aspect: biological process
Evidence codes: IEA electronic annotation; ISO sequence orthology

The chemical reactions and pathways resulting in the formation of ornithine, an amino acid only rarely found in proteins, but which is important in living organisms as an intermediate in the reactions of the urea cycle and in arginine biosynthesis.

Genes annotated directly (1):
- Aldh18a1 (aldehyde dehydrogenase 18 family, member A1): involved in, IEA; ISO

Identifier: GO:0006592
Synonyms: ornithine anabolism; ornithine biosynthesis; ornithine formation; ornithine synthesis
Parent terms: is a ornithine metabolic process; is a amino acid biosynthetic process; is a non-proteinogenic amino acid biosynthetic process
